developmental and epileptic encephalopathy 31A
Danio rerio, Alliance of Genome Resources disease annotations

A developmental and epileptic encephalopathy characterized by onset in the first months or years of life of refractory seizures and global developmental delay from early infancy that has material basis in heterozygous mutation in the DNM1 gene on chromosome 9q34.

Identifier: DOID:0080437
Synonyms: DEE31; DEE31A; developmental and epileptic encephalopathy 31; developmental and epileptic encephalopathy 31A, autosomal dominant; early infantile epileptic encephalopathy 31; EIEE31
Parent terms: is a early infantile epileptic encephalopathy; is a autosomal dominant disease; is a developmental and epileptic encephalopathy
Evidence codes: IEA electronic annotation

Associated genes (2):
- dnm1b (dynamin 1b): implicated via orthology, IEA based on DNM1 (Hsa), Dnm1 (Mmu)
- dnm1a (dynamin 1a): implicated via orthology, IEA based on DNM1 (Hsa), Dnm1 (Mmu)
